Set: SUDHL10
Species: Homo sapiens
Database: Harmonizome dataset CCLE Cell Line Gene Expression Profiles
Set type: cell line
Association: gene-cell line associations by differential expression of gene across cell lines
Measurement: gene expression by microarray

High expression (988):
H3C3, H3C1, RBMX2, RDM1, CCDC54, PACSIN1, FOLR2, ARHGAP4, MNMIP1, CCDC78, INPP5B, BPESC1, ORC1, HPRT1, CUX2, H3C2, IDH3G, CMC4, ELMO1, ASB13, SLC25A42, RAB33A, RMI2, AFF2, LOC100129034,
ELF4, TBC1D5, MGMT, P2RY8, EEPD1, RAD51, SNX22, GPR82, TRAV36DV7, F9, H2BC13, TAFAZZIN, CST13P, ANKZF1, CCNB2, CD22, LINC00320, EPS15L1, GLRA1, HAUS7, ALDOC, HMG20A, RIPOR2, HDHD5, HASPIN,
SNRPA, NCKIPSD, CRYGA, NRGN, CAMK1, PSMA8, LIG1, COPG2, SERPINA9, ATP4A, IL2, ASB2, ODF1, CNTNAP4, MYO9A, WAS, SHLD1, STIM1, LSP1, CTNND2, IMPDH2, RAP2C, TBC1D22A, SH2B2, HAUS4,
RPA3, PRPSAP2, CSK, CHLSN, DUT, LINC02912, TBC1D21, LOC286149, GCHFR, CRIP3, LINC00474, LIMD2, UBE2R2, BCL6, WEE1, RAD51B, DBNL, MPI, ZNF717, NRIP2, LOC100507201, L3MBTL4, MAP4K1, TBCC, MCM2,
CD27, KCNN3, KLRD1, GPX5, RFC2, FANCD2OS, GRAP, ATXN7L2, NPRL2, DUS2, FGF22, SLC6A16, PALD1, GPER1, TNNI1, MAP2K5, ACTMAP, PMPCB, SMAP1, DRC10, ANKRD13A, FBXO41, CENPH, OR10H2, BCAS4,
MECP2, EYA3, DRD5, CD37, PLEKHG7, SPATA45, MYO3B, LINC00901, H3C7, MAP4K2, MRTFA, FAM194C, KREMEN2, MAST3, FLJ32955, LOC100506258, BCKDHA, HTR3A, H2BC14, KASH5, KCNIP2, NUDCD3, GPR34, GUCY2F, PTH,
PARN, SASH3, KCNMB2, SLX4, ZNF318, PHF6, SHISAL2A, VMA22, STAG2, MAP2K1, TAB1, H2BW2, ZBTB14, ARL5A, SAA3P, KYAT1, CRLF3, FAM162A, ANKRD30BL, MAP3K7CL, LOC100505564, LOC100129476, LOC286359, MZT2A, SPATA4,
CCM2, DEFB123, KATNAL2, H3C8, POU5F2, COA1, PMS2P1, BICRAL, HLA-DRB6, PTPN18, PRDM10, HCLS1, LOC339298, H2AC16, USF2, DNAI1, SEL1L3, FAM170B, TLR9, H3C11, SEMA4A, ALOX5, FCRLB, PDK3, IGLV7-43,
TMCO6, ZC3H11D, PLAC4, CD180, SLCO1C1, BTNL9, INPP5D, ACY3, LHFPL2, TADA3, DTHD1, LOC100289495, LINC00862, PEX5, SMIM20, RXFP3, MAST2, MKNK2, ARHGEF1, CLK3, PDE6B, PRKCG, VNN2, TERF2IP, ZNF589,
AMPD2, ZNF653, CDC42, USP2, PIF1, CDT1, H4C2, CCDC167, ADORA2A-AS1, FXYD4, DGUOK, MTFP1, DOCK2, MROH2A, GEMIN4, PSD4, DHRS12, LAMTOR4, CST9L, ANKMY1, HMCN2, RNF111, LY86, TARS2, H2AC4,
DENND6B, CD1C, EXOSC5, AKAP4, RPRD2, OR10H3, SMARCB1, ELP4, LY9, FAM184A, MCM7, LEKR1, DYM, AIFM1, IL38, MSH6, PVRIG, SPATA31E1, GABARAPL2, PTAFR, PNKD, MTMR1, ANKRD60, IGLV9-49, SLC9A6,
VIPAS39, EOLA2, BZW2, OTULIN, LINC00487, NLRP4, NUP210, PLAGL2, STAP1, CCDC69, ANKLE1, SETDB1, ARHGAP20, LOC100506236, RAP1GDS1, NANOS2, GEMIN7, LOC285847, TBC1D1, FCRL3, TAGAP, TNFRSF10A-DT, TGM7, TRANK1, LOC100506571,
DMC1, GANC, NBEAL2, MLH3, LOC285095, RAPGEF5, LOC100506014, TULP2, POU2AF1, CARD11, PARP1, MOB3A, POLD1, ACER1, QARS, LOC100506675, LOC286190, MTMR8, LOC340074, CALHM1, NLRP11, C19orf44, CIMIP1, TEX22, LINC00307,
ACO2, LOC100506858, MCUB, LHFPL5, LOC100507461, NPVF, RFTN1, TNNI2, TCAIM, RBM38, IFI30, TPI1, POLR1D, IMP4, ZNF395, SFI1, TTC9, VGLL4, LINC01553, ANKRD34A, IZUMO4, LOC648691, FABP2, ZNF619, LOC644794,
CDCA7L, SLC27A5, CASR, FAM187B, RFC1, PABIR3, ATF5, LRRC18, CDK13, ZNF691, HAUS8, PPP1R7, DEPDC5, HADHA, TFEB, TRAPPC6A, PIP4K2A, ATP5IF1, LOC100505622, POU2F2, CES3, CCNG2, RASAL3, HADH, LCAT,
POFUT4, TPCN1, TMEM143, KDM4B, HPS6, PDZRN4, CFAP65, PLA2G6, PARP16, ACSBG2, FKBP15, CCDC28B, FCN1, ZNF18, SEPTIN9, POLH, AGAP2, RIPPLY1, H2BC3, UBAC2-AS1, ITSN2, HLA-DOB, SYNE3, PRKCD, PKHD1L1,
PAG1, ALOX5AP, STK10, STAG3, GPR18, IGBP1, HCRT, POT1, IMMP2L, GATM, H4C13, WDR27, NDUFA13, ZBTB25, SLC43A1, PABIR1, C7orf57, FAM186B, RPIA, IGHV1-46, GPHB5, SERPINB9, TFDP3, LRBA, SIPA1L3,
AIP, GGA2, PID1, LOC100507557, ADCK2, ATP11C, RHOBTB2, PRDM15, ACAP3, DNHD1, CARMIL2, PDYN, PRUNE1, S1PR2, NEIL1, CD1A, CDYL2, VPREB3, MYO9B, CD1E, MND1, PCBP1, UBE2O, CIMAP1A, LOC100499194,
HMCES, MDH2, LRRC25, NUDT1, LOC100505784, TKFC, CPM, SDHAF4, ATXN3L, PILRA, CORO7, LINC00339, KLHL6, DDX41, GDPD5, MYH11, RPA1, PTPRCAP, RBM26-AS1, MARCHF1, FN3K, GSTK1, SYMPK, SOAT2, MAPK10,
CD74, OPRD1, PPP6R1, CD1B, CAMKMT, GATD3, CHRNA4, BFSP2, KLRG1, TPGS2, PDK1, MGAT3, EML3, GSX2, MED26, FHIT, NSMCE1, RASGRP3, KCNJ9, HMGA1P4, LAGE3, MIOX, CLEC1B, DTD1, GUCD1,
CD86, RAB39B, LCE2B, GJD3, CYFIP2, LRRK1, LOC729506, CCL16, FBXO4, DENND1A, NOB1, ARHGAP25, ARAP1, TFDP1, PRG3, ZNF81, LSM11, RASA3, ZNF275, FLJ13224, CNOT1, RNF32, LOC100507006, D2HGDH, GSC2,
PCGEM1, LINC02961, WNT6, TBC1D25, OSBPL10, SYK, SLC4A9, ASF1B, ANKRD44, KLRC4, ZNF497, C16orf78, MECR, IL21R, TSPAN33, LOC100505782, METTL26, MEPE, LSMEM2, OGDH, GRK6, MRPS27, FAM81A, ARHGEF7, UCMA,
CCDC38, ACTR3B, PTTG1, PPP3CC, PTTG3P, LOC81691, OXCT1, PLCG2, RCCD1, SWAP70, AKAP13, SIT1, RAB8B, STAC3, HYDIN, PABIR2, ZDHHC19, OLIG3, NLRC3, CRHBP, MTMR12, GPR146, DCK, TAS2R9, ITPKB,
ENOX2, WFDC11, PTK2B, UBXN1, ACAP1, MMGT1, GSTZ1, CFHR5, INTS9, TREX1, LPAR5, SND1, SHANK2-AS3, FERMT3, MMAB, MYBL2, MCM3, IL27, ZPBP2, ZMAT5, ITGB2, TMEM86B, NFKB1, ST8SIA5, RGS18,
HERC3, DDX4, ZNF581, AKNA, FAM193A, B4GALNT2, OTUD7A, NRF1, FLOT2, GOT2, UCN3, LHPP, THAP3, CDPF1, ZBTB22, TMEM196, N4BP3, L3MBTL2, PAX1, ZCCHC13, RPL10L, RERE, FAM120C, LTB, TMEM187,
BCL7A, TMEM107, ZNF282, CHRNE, LOC151174, S100Z, WIPF1, ESPNL, IGLV6-57, MDC1, LOC100652824, ZFAND4, LTA, TMC8, SLC41A1, NMRAL1, MIR210HG, MEF2C, PDE4C, IGLV2-14, SNHG29, LOC339975, TUBGCP4, IGLV4-60, TRMT11,
RRP8, FCRL2, DHH, CYRIA, PRPF8, LOC100129617, EEIG1, A1BG-AS1, BRAT1, DAZAP1, PPP1R35, CROCC, DTX1, COX8C, CD48, DNMT1, DERL3, RBM10, GNA13, NELL2, SLC25A27, TMSB4Y, TIPE2, LOC285889, SENP8,
NMNAT1, H4C4, LUZP4, ASMT, H4C6, SNTA1, KPLCE, EDEM1, CPXCR1, ATPAF2, HELQ, SIAH2, VAMP7, GNB1L, IRAG1-AS1, FCRLA, GPT2, GTF2E2, LRRC32, REL, KCNMB4, SLC34A1, TMEM60, BLK, PFKL,
LOC100506083, TESK2, NEMP2, WDR90, TANGO6, NSUN5P1, CXXC1P1, NACA2, NCAPD2, PLEKHF2, MS4A1, MCM5, RGS3, ANGEL1, WDR41, CALHM3, ELL3, CHAF1A, CPNE9, DIS3L, NEK9, SETD3, SLC1A1, MBNL3, MKI67,
HECW1-IT1, SERGEF, PLA2G2E, SEPTIN1, NLRP7, RGS13, E2F5, CAMP, ZNF837, LOC100133039, YEATS2, LOC100131496, OGG1, HOXD12, VENTX, MAGEB3, POLD2, TDRD6, CTSS, POLD4, H1-5, ST6GAL1, TACR3, VMA21, MOBP,
SMAP2, MKRN1, H4C1, PCYOX1L, ANKRD13C-DT, SLC25A38, ZSCAN10, SREBF2, LOC151484, ACADS, TBC1D10C, PCDHGC3, PLCXD1, CIMIP4, P2RY12, HVCN1, CHIC2, LCP1, FLJ32154, CYB5R4, LCK, P2RX5, ITIH1, TRIM4, BTLA,
CCNI, SUV39H1, LOC284023, CYP3A43, TAS2R41, ESR2, KIAA1328, CD79A, POLA1, LETMD1, CBY2, PER2, GJD2, GJA8, TAF4B, BMP15, RPAP1, PCED1B, VPS39, CLPP, PACS1, EDC4, PHYKPL, ZNF775, QTMAN,
NT5M, TBC1D10B, HMGCL, TRIM26, PPP1R16B, GTPBP1, CTAGE1, SPAG5-AS1, TNIP2, TOP3B, MCM6, RNPEPL1, CAMK2D, LOC100130100, SLC35D4, LINC00593, FCRL1, ARHGAP44, COMTD1, DNAH8, CRACR2A, CD40LG, GINS2, COMMD6, PIK3CG,
ARNT, AMZ2, METTL21C, CUX1, BMF, PRKAG3, SPATA12, CD52, NAT10, UIMC1, IGLV3-19, SCARNA2, FUBP1, TSC22D4, PLEK, LOC100130548, TRAP1, LOC100505774, YARS1, ITK, ZNF511, SMIM21, EIF4EBP2, GMIP, TMEM102,
EEFSEC, KIF19, CPNE5, TFB1M, POLE, ZPBP, ZHX2, AKR7A2, MRNIP, IRAK4, NSDHL, GLP2R, FGR, PTCD2, LPXN, SYNGR1, PRDM9, WDR76, SLC15A3, CIMAP1D, SLC2A5, CHTF8, PPIL2, TRPM5, SLAMF1,
PEBP4, FDFT1, SORL1, NR5A1, NOA1, SIRT6, HAGHL, HS2ST1, H4C5, HSD17B8, ERMN, PPP1R18, NICN1, LOC154872, PEX5L-AS2, DOK3, GDI2, NDUFV1, TRAV22, DCAF12, SLIRP-OT1, NDUFS7, SESN2, PIAS2, PMCHL2,
GPSM3, OSTM1-AS1, BCL11A, PTPRC, SPMIP10, APOM, IGKV1D-8, NUP205, LHX5, ACAD10, ANGPTL6, KCTD7, FAM53C, PKD1, LOC100505609, CWH43, TPH1, VWA5B1, ABI3, HCFC1, BTBD2, VEGFB, CCDC25, ACOT8, PHTF2,
NCF4, TERF2, LYRM7, CELA3A, LOC284661, SNX1, SMARCD2, KBTBD8, HSD3B2, SHMT2, GNGT2, MMP20, MDN1, ITGB3BP, AMFR, FAM181A, CRB2, CCDC61, MIXL1, AQP4-AS1, LOC100130872, CABP2, TERT, SIGLEC10, KRABD3,
DDN, RNF44, GLRA3, LOC283194, ZNF75D, EIPR1, GSTP1, ADGRA1, GH1, ADAM30, CALML6, DCAF11, GINS3, SYNE1, ELP2, VAMP1, SLC22A11, LAMB2P1, TMEM18, SNAP23, LILRA5, CNOT6L, ANKRD23, KCNAB2, GSX1,
HDHD2, UBE2I, PFKFB4, ARL6IP6, MS4A14, TXLNB, UROC1, DAPL1, BSN-DT, SNHG15, BTK, FCHO1, FMO4

Low expression (350):
ARFGAP3, HSP90B1, IFNA5, TMEM184B, CLIP1, SRPK2, DUSP14, B3GALNT2, FGGY, VPS54, ZFYVE16, TFDP2, TRAK2, SELENOS, TEX2, SECISBP2L, GK5, RNPEP, ACVR1, GALNT2, GALNT11, MOSMO, DSTN, OXR1, DNAJB11,
DRC8, DOCK7, SIRAL1, LPIN2, TCEAL1, SSX2IP, PTPN1, DYNC1LI2, CILK1, SLC35B1, RRP36, ZMPSTE24, TBC1D8, TTC8, C5orf24, SEPTIN8, SOCS5, MIR205, KIF1B, CDK2AP1, NCK2, IQCK, NCOA1, DNAJC1, CRTC3,
MLKL, LAMP2, SARAF, ZNF362, GSE1, BMPR2, TM9SF3, DSTYK, FNDC3B, LAPTM4B, APMAP, CSRNP2, RCAN1, PHYH, YBX3, RDX, TRIM45, MSRB2, CRYZ, PXYLP1, GALNT10, CD58, QSOX1, ZBTB4, ZMYND11,
ZNRF3, UBL3, ENTPD6, RNF24, PLEKHA5, ZDHHC16, ACER3, BCR, KANK2, BLVRA, SDAD1, INPP4A, WDFY1, OPTN, MALAT1, SUCO, KCTD3, PGGHG, TP53BP2, ALS2, RUFY3, SUOX, TSPAN17, TP53I3, MAP3K20,
SLC30A1, DMXL2, SPTBN1, SCAPER, ATRN, CREB3L2, IL4, PNMA1, ANXA2P2, DISP1, LMO3, SNX24, LZTFL1, SMURF2, FNDC7, HOMER1, ODR4, POMGNT1, ETV6, TSPAN4, ADAM9, P2RX4, CTSB, TMEM181, CYFIP1,
KIF5B, PDE8A, SCARB2, DHX32, ANXA2, LUZP1, PURA, ASAP2, CHCHD6, STXBP4, RRBP1, INPP5A, MPST, TMTC3, RNF11, MIR22HG, ATP6AP2, HEXIM1, AK4, SLC19A2, IL13RA1, GAS2L3, EPB41L5, WSB2, CMTM4,
ACSS2, PLXNB1, MOK, DOLK, USP32, JADE3, VPS37B, FBXO16, CHML, PSMD1, BBS12, TEAD3, UBE2W, CHST12, ACO1, OCRL, GOLM1, CARD19, ADGRA3, TFRC, PIR, GARIN1A, KLF2, CERS6, ABCD3,
TRAM2, STK3, KMT5B, ABHD17C, CPNE2, SYNJ1, SOCS6, ZNF74, TSPAN3, KDM5B, TSC22D2, UXS1, GLCE, UBE2Q2, HSPA5, FZD6, PCCA, BTBD3, LRFN3, KIF21A, CEP70, AVPI1, MICALL2, HYOU1, WDR31,
MIMS2, NT5DC3, ST7, GOLIM4, TPM1, HEBP1, CPD, SLC52A2, GABRG1, BMAL1, TST, LYSMD4, MED13L, HYAL2, DLG5, CORO1C, ZNF57, NKIRAS1, EXO5, LIMD1, MINPP1, TMEM87A, GAB2, AKIRIN1, PINK1,
RERG, SERAC1, CD151, HIPK2, LOC100129550, PRXL2C, CMTM7, FYTTD1, ARHGEF11, SKI, ANO6, POGLUT3, EXT2, CRYBA4, FAN1, GPATCH2, FNDC3A, HEBP2, PCDHB13, LAPTM4A, ACSL3, ITSN1, SYNJ2, GGCX, CD63,
PTPN12, MORC4, SLC27A4, CRY1, CCNJL, ITGAV, ZBED6, RAB23, ATXN7L1, PSMD12, NMT2, NRIP1, ZDHHC14, EIF4G2, DHX29, RBM11, DPY19L2P3, PPIG, MAP4K3, TXNDC9, PPP4R1, OTUD7B, SLC39A10, ARHGAP12, NFE2L2,
CEBPD, NPHP3, SRPRB, ODF2L, DDX5, SLC37A3, ENTPD7, ARHGAP21, XBP1, RAPGEF2, CARMIL1, RHOC, ULK1, IL6ST, LSG1, TPBG, B3GLCT, WFS1, SLC22A13, PAK1, TSPO, ACSM1, IGF2R, CSGALNACT2, SLC26A2,
TCEAL9, LOC642852, IFNGR1, ID1, ADRM1, JMY, SCYL2, ACVR1B, SLC30A7, LAMP1, GOLGA2, ETHE1, WDFY3, PTTG1IP, CLDN12, IER3, WBP4, LITAF, DOP1B, IFT81, UBE2K, TMEM117, MARCHF2, AIG1, NR1D2,
ALG2, TRDV3, CHRNA5, IGSF11-AS1, PYGB, PTGR2, HECTD1, ANKRD50, SPIN1, NDFIP1, SLK, PPP1R26, CCDC47, CYP20A1, UNC50, ACOT9, SFXN3, PARP12, NFAT5, THNSL1, LINC00029, UBE2F, NUFIP2, ATAD1, PON2
